# SMAP2

Organism: Homo sapiens
Source: miEAA, NPInter mature

microRNAs (27):
- hsa-miR-100-3p
- hsa-miR-101-3p
- hsa-miR-129-2-3p
- hsa-miR-133a-3p
- hsa-miR-133b
- hsa-miR-1915-3p
- hsa-miR-205-3p
- hsa-miR-20a-3p
- hsa-miR-222-3p
- hsa-miR-25-3p
- hsa-miR-29a-3p
- hsa-miR-30a-3p
- hsa-miR-30d-3p
- hsa-miR-30e-3p
- hsa-miR-3167
- hsa-miR-4266
- hsa-miR-4270
- hsa-miR-4301
- hsa-miR-485-3p
- hsa-miR-496
- hsa-miR-603
- hsa-miR-625-3p
- hsa-miR-652-3p
- hsa-miR-708-3p
- hsa-miR-711
- hsa-miR-770-5p
- hsa-miR-876-3p
